Phenotype: Kyphoscoliosis
Species: Homo sapiens
Database: Human Phenotype Ontology gene annotations
Description: An abnormal curvature of the spine in both a coronal (lateral) and sagittal (back-to-front) plane.
Identifier: HP:0002751
Parent terms: is a Scoliosis; is a Kyphosis
Child terms with annotated genes: Thoracolumbar kyphoscoliosis (8); Lumbar kyphoscoliosis (2); Congenital kyphoscoliosis (3)

Genes with this phenotype in their diseases (195):
- BCOR: microphthalmia, syndromic 1 (OMIM:309800)
- RTL1: Kagami-Ogata syndrome due to paternal uniparental disomy of chromosome 14 (ORPHA:96334, frequent)
- MPZ (myelin protein zero): Charcot-Marie-Tooth disease (OMIM:180800); Roussy-Lévy syndrome (ORPHA:3115, frequent); Charcot-Marie-Tooth disease type 1B (OMIM:118200, frequent); 1 more
- MYH3 (myosin heavy chain 3): Freeman-Sheldon syndrome (OMIM:193700)
- HMGB3: X-linked colobomatous microphthalmia-microcephaly-intellectual disability-short stature syndrome (OMIM:300915, 4/4)
- TCTN3: Joubert syndrome 18 (OMIM:614815, 1/8)
- FHL1: Uruguay faciocardiomusculoskeletal syndrome (OMIM:300280, 1/3)
- SLC10A7: short stature, amelogenesis imperfecta, and skeletal dysplasia with scoliosis (OMIM:618363)
- GNPTAB: Mucolipidosis type III alpha/beta (ORPHA:423461, frequent)
- COG1: COG1-congenital disorder of glycosylation (OMIM:611209, 1/2); COG1-CDG (ORPHA:263508, occasional)
- TRPV4: spondylometaphyseal dysplasia, Kozlowski type (OMIM:184252); metatropic dysplasia (OMIM:156530, 9/22); Autosomal dominant brachyolmia (ORPHA:93304, very frequent); 1 more
- SBF2: Charcot-Marie-Tooth disease type 4B2 (OMIM:604563); Charcot-Marie-Tooth disease type 4B2 (ORPHA:99956, frequent)
- GTPBP2: Jaberi-Elahi syndrome (OMIM:617988, 2/2)
- FUT8: congenital disorder of glycosylation with defective fucosylation 1 (OMIM:618005, 1/3)
- COL1A2: Cardiac-valvular Ehlers-Danlos syndrome (ORPHA:230851, occasional); Arthrochalasia Ehlers-Danlos syndrome (ORPHA:1899, occasional)
- RAB3GAP1: Warburg micro syndrome 1 (OMIM:600118)
- DNMT3A (DNA methyltransferase 3 alpha): Tatton-Brown-Rahman syndrome (ORPHA:404443, frequent)
- ACP5: Spondyloenchondrodysplasia with immune dysregulation (OMIM:607944)
- TOR1A: arthrogryposis multiplex congenita 5 (OMIM:618947, 2/5)
- DLK1: Kagami-Ogata syndrome due to paternal uniparental disomy of chromosome 14 (ORPHA:96334, frequent)
- RECQL4: Rothmund-Thomson syndrome type 2 (OMIM:268400)
- HERC1: Megalencephaly-severe kyphoscoliosis-overgrowth syndrome (ORPHA:457359, frequent)
- TPM2: Congenital fiber-type disproportion myopathy (ORPHA:2020, occasional); congenital myopathy 23 (OMIM:609285)
- ITGA7: Congenital fiber-type disproportion myopathy (ORPHA:2020, occasional)
- ELN: Williams-Beuren syndrome (OMIM:194050, frequent)
- LRRC7: autosomal dominant intellectual developmental disorder 77 (OMIM:621415, 1/1)
- PSMD12: Stankiewicz-Isidor syndrome (OMIM:617516, 2/2)
- CFL2: nemaline myopathy 7 (OMIM:610687, 1/2)
- COL2A1: spondyloepiphyseal dysplasia Stanescu type (OMIM:616583, 2/3); Dysspondyloenchondromatosis (ORPHA:85198, very frequent); spondylometaphyseal dysplasia Algerian type (OMIM:184253); 1 more
- TRMT10A: Primary microcephaly-mild intellectual disability-young-onset diabetes syndrome (ORPHA:391408, occasional)
- ACTB: developmental malformations-deafness-dystonia syndrome (OMIM:607371, 2/2)
- ALPK3: cardiomyopathy, familial hypertrophic 27 (OMIM:618052, 6/15)
- MYL2: Congenital fiber-type disproportion myopathy (ORPHA:2020, occasional)
- TTI2: intellectual developmental disorder, autosomal recessive 39 (OMIM:615541, 3/3); Severe intellectual disability-short stature-behavioral abnormalities-facial dysmorphism syndrome (ORPHA:391307, frequent)
- STAC3: Bailey-Bloch congenital myopathy (OMIM:255995)
- TONSL: SPONASTRIME dysplasia (ORPHA:93357, occasional); spondyloepimetaphyseal dysplasia, sponastrime type (OMIM:271510, 1/9)
- SETBP1: Schinzel-Giedion syndrome (ORPHA:798, occasional)
- FKRP: Congenital muscular dystrophy without intellectual disability (ORPHA:370980, occasional)
- JPH1: Charcot-Marie-Tooth disease axonal type 2K (OMIM:607831); congenital myopathy 25 (OMIM:620964, 1/3)
- NFIX: 19p13.3 microduplication syndrome (ORPHA:447980, occasional); Marshall-Smith syndrome (OMIM:602535, 10/19)
- B3GALT6: spondyloepimetaphyseal dysplasia with joint laxity, type 1, with or without fractures (OMIM:271640, 7/7); B3GALT6-related spondylodysplastic Ehlers-Danlos syndrome (ORPHA:536467, very frequent); Ehlers-Danlos syndrome, spondylodysplastic type, 2 (OMIM:615349, 14/14)
- NAA10: microphthalmia, syndromic 1 (OMIM:309800)
- IKBKG: incontinentia pigmenti (OMIM:308300)
- SYNE1: arthrogryposis multiplex congenita 3, myogenic type (OMIM:618484, 1/2)
- PMP22: Charcot-Marie-Tooth disease (OMIM:180800); Roussy-Lévy syndrome (ORPHA:3115, frequent); Charcot-Marie-Tooth disease type 1A (ORPHA:101081, occasional); 2 more
- ZMYM3 (zinc finger MYM-type containing 3): intellectual developmental disorder, X-linked 112 (OMIM:301111, 1/1)
- SNX14: Intellectual disability-coarse face-macrocephaly-cerebellar hypotrophy syndrome (ORPHA:397709, frequent); autosomal recessive spinocerebellar ataxia 20 (OMIM:616354, 10/22)
- SOX9: campomelic dysplasia (OMIM:114290, 3/5)
- CCN6: progressive pseudorheumatoid arthropathy of childhood (OMIM:208230)
- AIMP2: leukodystrophy, hypomyelinating, 17 (OMIM:618006, 2/4)
- ATP6V0A2 (ATPase H+ transporting V0 subunit a2): Wrinkly skin syndrome (ORPHA:2834, very frequent)
- ITPR3: immunodeficiency 133 (OMIM:621254, 1/4)
- HACD1 (3-hydroxyacyl-CoA dehydratase 1): Congenital fiber-type disproportion myopathy (ORPHA:2020, occasional)
- NEMF: intellectual developmental disorder with speech delay and axonal peripheral neuropathy (OMIM:619099, 4/9)
- SMS: intellectual developmental disorder, X-linked, syndromic, Snyder-Robinson type (OMIM:309583, 1/2); X-linked intellectual disability, Snyder type (ORPHA:3063, very frequent)
- UBAP2L: neurodevelopmental disorder with impaired language, behavioral abnormalities, and dysmorphic facies (OMIM:620494, 2/2)
- HRAS: linear nevus sebaceous syndrome (OMIM:163200)
- NSDHL: CK syndrome (ORPHA:251383, very frequent)
- MVK: mevalonic aciduria (OMIM:610377, 2/3)
- DLL3: spondylocostal dysostosis 1, autosomal recessive (OMIM:277300, 14/15)
- FKBP14: Ehlers-Danlos syndrome, kyphoscoliotic type, 2 (OMIM:614557, 5/7); Kyphoscoliotic Ehlers-Danlos syndrome due to FKBP22 deficiency (ORPHA:300179, very frequent)
- NDUFS3: mitochondrial complex I deficiency, nuclear type 8 (OMIM:618230, 1/1)
- SLITRK2 (SLIT and NTRK like family member 2): intellectual developmental disorder, X-linked 111 (OMIM:301107, 4/8)
- DVL1: autosomal dominant Robinow syndrome 2 (OMIM:616331, 4/9)
- MLXIPL: Williams-Beuren syndrome (OMIM:194050, frequent)
- ATAD1: hyperekplexia 4 (OMIM:618011)
- TRAPPC2: Spondyloepiphyseal dysplasia tarda (ORPHA:93284, occasional)
- PNKP: Ataxia-oculomotor apraxia type 4 (ORPHA:459033, occasional)
- LAMA2: congenital merosin-deficient muscular dystrophy 1A (OMIM:607855, 2/9)
- BMP1: osteogenesis imperfecta type 13 (OMIM:614856, 1/2)
- CRPPA (CDP-L-ribitol pyrophosphorylase A): Congenital muscular dystrophy without intellectual disability (ORPHA:370980, occasional)
- NKX3-2: spondylo-megaepiphyseal-metaphyseal dysplasia (OMIM:613330, 1/3)
- NOTCH2: acroosteolysis dominant type (OMIM:102500)
- COL6A3: Ullrich congenital muscular dystrophy 1C (OMIM:620728, 2/5)
- AIFM1: spondyloepimetaphyseal dysplasia, Bieganski type (OMIM:300232, 4/4)
- HGSNAT: mucopolysaccharidosis type 3C (OMIM:252930, 2/11)
- MRPS34: combined oxidative phosphorylation deficiency 32 (OMIM:617664, 2/6)
- ALDH3A2: Sjögren-Larsson syndrome (ORPHA:816, very rare)
- PMM2: PMM2-CDG (ORPHA:79318, frequent)
- RPS6KA3: intellectual developmental disorder, X-linked 19 (OMIM:300844, 1/6)
- ZMPSTE24: restrictive dermopathy 1 (OMIM:275210)
- ERCC6: cerebrooculofacioskeletal syndrome 1 (OMIM:214150)
- GORAB: geroderma osteodysplasticum (OMIM:231070)
- TPM3: Congenital fiber-type disproportion myopathy (ORPHA:2020, occasional)
- CLIC2 (CLIC family member 2): X-linked intellectual disability-cardiomegaly-congestive heart failure syndrome (ORPHA:324410, occasional)
- UNC13A: neurodevelopmental disorder with hypotonia, epilepsy, and absent speech (OMIM:621455, 2/2)
- GLS: infantile cataract, skin abnormalities, glutamate excess, and impaired intellectual development (OMIM:618339, 1/1)
- KCNA1 (potassium voltage-gated channel subfamily A member 1): Episodic ataxia type 1 (ORPHA:37612, occasional)
- PRDM5 (PR/SET domain 5): Brittle cornea syndrome (ORPHA:90354, occasional)
- KRAS (KRas proto-oncogene, GTPase): linear nevus sebaceous syndrome (OMIM:163200)
- LMNA: Charcot-Marie-Tooth disease type 2B1 (OMIM:605588)
- WDR11: intellectual developmental disorder, autosomal recessive 78 (OMIM:620237, 1/6)
- NRAS: linear nevus sebaceous syndrome (OMIM:163200)
- CRLF1: Cold-induced sweating syndrome 1 (OMIM:272430)
- CRELD1: Jeffries-Lakhani neurodevelopmental syndrome (OMIM:620771, 1/18)
- PORCN: Focal dermal hypoplasia (ORPHA:2092, occasional)
- ERCC2: cerebrooculofacioskeletal syndrome 2 (OMIM:610756, 1/1)
- SPART: Troyer syndrome (OMIM:275900, 2/2)
- RAB18: Warburg micro syndrome 3 (OMIM:614222)
- ATRX: intellectual disability-hypotonic facies syndrome, X-linked, 1 (OMIM:309580); alpha-thalassemia/impaired intellectual development syndrome, X-linked (OMIM:301040)
- NUP107: Galloway-Mowat syndrome 7 (OMIM:618348, 1/5)
- TMEM165: TMEM165-congenital disorder of glycosylation (OMIM:614727)
- MECP2: X-linked intellectual disability-psychosis-macroorchidism syndrome (OMIM:300055, 3/20); X-linked intellectual disability-psychosis-macroorchidism syndrome (ORPHA:3077, occasional)
- ZNF469 (zinc finger protein 469): Brittle cornea syndrome (ORPHA:90354, occasional)
- EBP: X-linked dominant chondrodysplasia punctata (ORPHA:35173, occasional); X-linked chondrodysplasia punctata 2 (OMIM:302960, 1/8)
- SRCAP: Floating-Harbor syndrome (ORPHA:2044, occasional); Floating-Harbor syndrome (OMIM:136140, 1/9)
- ARSB: mucopolysaccharidosis type 6 (OMIM:253200, 22/28)
- SELENON: Congenital fiber-type disproportion myopathy (ORPHA:2020, occasional)
- COL12A1: Ullrich congenital muscular dystrophy 2 (OMIM:616470, 1/3); Myopathic Ehlers-Danlos syndrome (ORPHA:536516, occasional)
- MEGF8: Carpenter syndrome (ORPHA:65759, occasional)
- DNA2: Seckel syndrome 8 (OMIM:615807, 1/2)
- PEX7 (peroxisomal biogenesis factor 7): rhizomelic chondrodysplasia punctata type 1 (OMIM:215100)
- SON: ZTTK syndrome (ORPHA:500150, occasional)
- GUK1: mitochondrial DNA depletion syndrome-21 (OMIM:621071, 1/1)
- FBN1: Marfan syndrome (OMIM:154700, 37/146)
- NONO: intellectual developmental disorder, X-linked, syndromic 34 (OMIM:300967, 1/1); Macrocephaly-intellectual disability-left ventricular non compaction syndrome (ORPHA:466791, frequent)
- TMEM147: neurodevelopmental disorder with facial dysmorphism, absent language, and pseudo-pelger-huet anomaly (OMIM:620075, 1/22)
- KY: Kyphoscoliosis-lateral tongue atrophy-hereditary spastic paraplegia syndrome (ORPHA:496689, frequent)
- B4GALT7 (beta-1,4-galactosyltransferase 7): B4GALT7-related spondylodysplastic Ehlers-Danlos syndrome (ORPHA:75496, occasional)
- PLOD1: Ehlers-Danlos syndrome, kyphoscoliotic type 1 (OMIM:225400, 1/1)
- DSTYK: Autosomal recessive spastic paraplegia type 23 (ORPHA:101003, frequent)
- GDAP1 (ganglioside induced differentiation associated protein 1): Charcot-Marie-Tooth disease axonal type 2K (OMIM:607831); Charcot-Marie-Tooth disease type 4A (OMIM:214400, frequent)
- SLC39A13: Ehlers-Danlos syndrome, spondylodysplastic type, 3 (OMIM:612350, 1/7)
- PAPSS2: spondyloepimetaphyseal dysplasia, PAPSS2 type (OMIM:612847)
- PIEZO2: Gordon syndrome (OMIM:114300)
- LRP5: osteoporosis-pseudoglioma syndrome (OMIM:259770, 1/4)
- TELO2: TELO2-related intellectual disability-neurodevelopmental disorder (OMIM:616954, 3/6); TELO2-related intellectual disability-neurodevelopmental disorder (ORPHA:488642, occasional)
- RSPRY1: Progressive spondyloepimetaphyseal dysplasia-short stature-short fourth metatarsals-intellectual disability syndrome (ORPHA:457395, very frequent)
- DSE: Musculocontractural Ehlers-Danlos syndrome (ORPHA:2953, frequent)
- AEBP1: Classical-like Ehlers-Danlos syndrome type 2 (ORPHA:536532, occasional)
- MESP2: spondylocostal dysostosis 1, autosomal recessive (OMIM:277300, 14/15)
- CTDP1 (CTD phosphatase 1): congenital cataracts-facial dysmorphism-neuropathy syndrome (OMIM:604168)
- MAP2K1: Noonan syndrome 1 (OMIM:163950)
- UBA1: Infantile-onset X-linked spinal muscular atrophy (ORPHA:1145, occasional)
- PPP1R15B: microcephaly, short stature, and impaired glucose metabolism 2 (OMIM:616817); Primary microcephaly-mild intellectual disability-young-onset diabetes syndrome (ORPHA:391408, occasional)
- PPP1R12A: genitourinary and/or brain malformation syndrome (OMIM:618820, 1/12)
- RNU2-2 (RNA, U2 small nuclear 2): developmental and epileptic encephalopathy 119 (OMIM:621304, 2/2)
- ACTA1: Congenital fiber-type disproportion myopathy (ORPHA:2020, occasional)
- TUBB4A: Primary dystonia, DYT4 type (ORPHA:98805, occasional)
- MESD: osteogenesis imperfecta, type 20 (OMIM:618644, 2/5)
- RBM28: ANE syndrome (ORPHA:157954, frequent); ANE syndrome (OMIM:612079, 4/5)
- NF1: Neurofibromatosis type 1 due to NF1 mutation or intragenic deletion (ORPHA:363700, very rare)
- CBS: classic homocystinuria (OMIM:236200, 2/3)
- ERCC1 (ERCC excision repair 1, endonuclease non-catalytic subunit): cerebrooculofacioskeletal syndrome 4 (OMIM:610758, 1/1)
- PRX: Charcot-Marie-Tooth disease type 3 (OMIM:145900)
- MTTP: Abetalipoproteinemia (ORPHA:14, occasional)
- SURF1: Charcot-Marie-Tooth disease type 4K (OMIM:616684)
- NDRG1: Charcot-Marie-Tooth disease type 4D (ORPHA:99950, occasional); Charcot-Marie-Tooth disease type 4D (OMIM:601455, 1/2)
- DMRT2: spondylocostal dysostosis 7 (OMIM:621523, 1/1)
- SLC1A2 (solute carrier family 1 member 2): developmental and epileptic encephalopathy, 41 (OMIM:617105)
- AIMP1: leukodystrophy, hypomyelinating, 3 (OMIM:260600, 6/7)
- MAPT: progressive supranuclear palsy-parkinsonism syndrome (OMIM:260540)
- COL1A1: Arthrochalasia Ehlers-Danlos syndrome (ORPHA:1899, occasional)
- FKBP10: osteogenesis imperfecta type 11 (OMIM:610968, 3/3)
- MEG3: Kagami-Ogata syndrome due to paternal uniparental disomy of chromosome 14 (ORPHA:96334, frequent)
- RYR1: Central core disease (ORPHA:597, frequent); King Denborough syndrome (OMIM:619542, 4/4)
- MMP2: multicentric osteolysis, nodulosis, and arthropathy (OMIM:259600, 2/5)
- KIF22: Spondyloepimetaphyseal dysplasia with joint laxity, leptodactylic type (ORPHA:93360, occasional)
- EGR2: Charcot-Marie-Tooth disease type 3 (OMIM:145900)
- SH3PXD2B: Frank-Ter Haar syndrome (OMIM:249420, 1/1)
- TNNT1: nemaline myopathy 5B, autosomal recessive, childhood-onset (OMIM:620386, 2/4)
- FLNA: otopalatodigital syndrome type 2 (OMIM:304120, 1/1); Melnick-Needles syndrome (OMIM:309350)
- NKX2-5: Deletion 5q35 syndrome (ORPHA:1627, frequent)
- ARID2 (AT-rich interaction domain 2): Coffin-Siris syndrome 6 (OMIM:617808, 1/4)
- FBN2: congenital contractural arachnodactyly (OMIM:121050, 48/105)
- HSPG2: Schwartz-Jampel syndrome type 1 (OMIM:255800, 2/21)
- JAG1: Charcot-Marie-Tooth disease, axonal, Type 2HH (OMIM:619574, 2/8)
- SLC52A2: Brown-Vialetto-van Laere syndrome 2 (OMIM:614707, occasional)
- SLC26A2: diastrophic dysplasia (OMIM:222600)
- NSD1: Deletion 5q35 syndrome (ORPHA:1627, frequent)
- CLP1 (cleavage factor polyribonucleotide kinase subunit 1): pontocerebellar hypoplasia type 10 (OMIM:615803, 2/2)
- TUBB3: Cortical dysgenesis with pontocerebellar hypoplasia due to TUBB3 mutation (ORPHA:300570, occasional)
- SPG11: Charcot-Marie-Tooth disease axonal type 2X (OMIM:616668, 17/29)
- WDR45B: neurodevelopmental disorder with spastic quadriplegia and brain abnormalities with or without seizures (OMIM:617977, 1/6)
- ATP6V1E1: autosomal recessive cutis laxa type 2C (OMIM:617402, 2/4)
- CHST3 (carbohydrate sulfotransferase 3): spondyloepiphyseal dysplasia with congenital joint dislocations (OMIM:143095); CHST3-related skeletal dysplasia (ORPHA:263463, frequent)
- ALDH18A1: Autosomal recessive spastic paraplegia type 9B (ORPHA:447760, occasional)
- MAP3K20: Congenital fiber-type disproportion myopathy (ORPHA:2020, occasional)
- RAB23: Carpenter syndrome (ORPHA:65759, occasional)
- PTPN11: LEOPARD syndrome 1 (OMIM:151100); Noonan syndrome 1 (OMIM:163950)
- POLR3A: Wiedemann-Rautenstrauch syndrome (ORPHA:3455, frequent)
- GZF1: joint laxity, short stature, and myopia (OMIM:617662, 1/5)
- HTRA1: Cerebral autosomal recessive arteriopathy-subcortical infarcts-leukoencephalopathy (ORPHA:199354, very rare)
- H1-4: Rahman syndrome (OMIM:617537, 1/5)
- BRAF: Noonan syndrome 1 (OMIM:163950)
- SPARC (secreted protein acidic and cysteine rich): osteogenesis imperfecta type 17 (OMIM:616507, 2/2)
- POMT1 (protein O-mannosyltransferase 1): Congenital muscular dystrophy without intellectual disability (ORPHA:370980, occasional)
- AKT1: Proteus syndrome (OMIM:176920)
- PTCH1: basal cell nevus syndrome 1 (OMIM:109400)
- SLC16A2: Allan-Herndon-Dudley syndrome (ORPHA:59, frequent)
- CHST14: Musculocontractural Ehlers-Danlos syndrome (ORPHA:2953, frequent)
- FKTN: Congenital muscular dystrophy without intellectual disability (ORPHA:370980, occasional)
- EXTL3: immunoskeletal dysplasia with neurodevelopmental abnormalities (OMIM:617425, 1/9)
- FARS2: Autosomal recessive spastic paraplegia type 77 (ORPHA:466722, occasional)
- TGFB3: Rienhoff syndrome (OMIM:615582, 12/44)

Genes in whose patients this phenotype was looked for and not seen (1):
- ATP6V1A (ATPase H+ transporting V1 subunit A): autosomal recessive cutis laxa type 2D (OMIM:617403, 0/3)

Further genes annotated to more specific terms (6):
- ATG7 (autophagy related 7)
- CDH11 (cadherin 11)
- LHX3 (LIM homeobox 3)
- MGAT2 (alpha-1,6-mannosyl-glycoprotein 2-beta-N-acetylglucosaminyltransferase)
- POP1 (POP1 ribonuclease P/MRP subunit)
- RMP64 (ribonuclease MRP subunit p64)
